# L-1236

Organism: Homo sapiens
Source: Harmonizome dataset COSMIC Cell Line Gene CNV Profiles
Set type: cell line
Association: gene-cell line associations by copy number variation of gene across cell lines
Measurement: copy number variation by microarray

cell line derived from haematopoietic_and_lymphoid_tissue (Cancer Cell Line Encyclopedia)

Low copy number (26):
TUSC7 DDHD1 TRAF2 PHPT1 MIR4479 FBXW5 MAMDC4 EDF1 RABL6 LCN12 MIR4292 AJM1 C8G TSPYL1 TRAF1 DSE ZC3H12C H1-4 H2BC5 LSAMP SH3KBP1 ELK2AP IGHG1 PDE4D EEF1DP3
ADAM6
